cholesterol metabolic process (GO:0008203)
Drosophila melanogaster, FlyEnrichr library GO Biological Process GeneRIF Predicted zscore

Set type: genes predicted for the term from their co-expression with genes already linked to it

Genes (70):
norpA, pug, tsl, Start1, sog, Rh5, dsb, ouib, wdp, if, Idgf4, tim, bdl, inaD, Pkn, noc, ltl, anchor, whd, ninaE, Dif, Pdh, Idh, vvl, GstE14,
Arr2, HDAC6, per, SPE, trp, wnd, shf, Ncc69, Gli, jar, Culd, Npc1a, AdamTS-A, Oda, PGRP-LC, Inx3, lqf, stops, ninaB, Fbxl4, Gk1, Pph13, btl, dally, t,
phtm, Lapsyn, wit, speck, nec, eas, Lpin, ninaC, Cyp6g2, modSP, Acsl, Dad, PKD, CarT, GNBP3, Egfr, Blimp-1, Nha2, Mhcl, cry
